Organism: Mus musculus
Source: Enrichr library ENCODE TF ChIP-seq 2015
Set type: target genes near binding peaks of a transcription factor in ChIP experiments
Resource: http://genome.ucsc.edu/ENCODE/downloads.html

Genes (1999):
Cox4i1, Orc4, Dhps, Acsl3, Ltv1, Epb41, Tmprss11d, Blm, Vps50, Zfp956, Tubb5, Rbm3, Stx6, Snord57, Atf6b, Orc6, Top3a, Cndp2, Dync1li2, Tasor, Ppfia4, Xrra1, Mns1, Repin1, Etv1, Wdr4,
Khsrp, Cd69, Entpd6, Pmaip1, Leprotl1, Ell, Espl1, Pxt1, Zfp507, Slc16a13, Smyd4, Prdx5, Gm11201, Tcam1, Rai14, Dhx33, Spib, Dazap1, Washc5, Tmem185b, Ogfod2, 2210016L21Rik, Ccnk, Rpl36, BC030867,
Idh3a, Trim40, Aimp2, Ssr1, Kdm4b, Vma21, Cnppd1, Ttc27, Hps1, Snip1, Fkbp5, Morc3, Dohh, Irgc, Eif4a1, Eif1b, Nubpl, Med21, Rwdd2b, Rabep1, Mmab, Jmjd6, Olfm4, Ak8, Sirt2,
Rnls, 1700030J22Rik, Tulp4, Dyrk1b, Commd3, Polg2, Prmt1, Tsc1, Nprl2, Tbc1d15, Ifrd1, Slc2a1, Trim37, Mettl23, Ppib, Nbr1, Cluh, Dhrs11, Relb, Polr3gl, Hs1bp3, Cxxc1, Dbi, 5730409E04Rik, St3gal1,
Pip5k1a, Prmt3, Ddx39a, Atp5mc1, Jph1, Lgals8, Adk, Sema3b, Uba1, Zfp747, Tmem25, Lin28b, Atp6v1f, Cfap57, Mlst8, Rnf115, Gnpat, Ankhd1, Fshr, Igbp1, Fmr1os, Szt2, Wdr77, Rgmb, Wdr81,
Higd2a, Cyth4, Dnajb11, Pim3, Rab11fip4os2, Slc41a1, Zfp866, Ccnh, Eif3a, BC049762, Rrp1b, Flvcr2, Klhl28, Sir2l1, Vps8, Maml3, Atp7a, Myo1f, Tmem169, Rfesd, Odf2, Ift140, Neurl2, Hax1, Epn2,
Trub2, Qdpr, Nrarp, Clcn7, Faf1, Cfl2, Klhl24, Hsf2, Mcoln1, Fam98a, Trex1, Thumpd3, C87436, Syngr4, Gatm, Abcb8, Tln1, Nup214, Ypel2, Mtrr, Runx1, Epn1, Farp2, D8Ertd738e, Ift46,
Sde2, Wdr59, Pelp1, Lgals9, Gramd2b, Mtch2, Maff, Depdc1b, Trappc6a, Dlg1, Fnip1, Rnf185, Dph1, Dcun1d4, Uqcc1, Fam53a, Rhebl1, Stub1, Urgcp, Rnft2, Surf1, AI462493, Tsc22d4, Tpp1, Ppil4,
Htra2, 4930509K18Rik, Gadd45g, Gpr18, Zfp213, Cbx6, Ptprs, Rsu1, Micos13, Slc12a7, Yaf2, AY074887, Klc2, Tomm20, Nucleolin, Gbp10, Uba6, Slc12a9, Mtfp1, Elmod3, Rcl1, Fbxl5, Pogk, Map1lc3b, Hoxc13,
Slc10a3, Rabggtb, Scrn3, Hsbp1, Smad2, Rhno1, Ncoa4, Mrps34, Cd68, Tspan3, Dusp1, Derl3, Pdp2, Dolk, Atg5, Selenoh, Tpst2, Scly, Zcchc7, Lig3, Pramex1, Cyth3, Orai2, Wbp1, Zfp788,
Zfp202, Zfp335, Dcaf10, 2010016I18Rik, Kat6a, Slc39a11, Oat, Dcxr, Atp5f1a, Atg3, Rps28, Mff, Zfp146, Eya3, Zfp85, Ormdl3, Polr1has, Dock4, Vps37b, Golga3, Gusb, Sec24a, Cyp4f41-ps, Tbcel, Bloc1s1,
Brca1, Spop, Spring1, Nup93, Zbtb22, Trappc9, Qtgal, Chchd3, Rrn3, Trim25, Rap1gap, Pltp, Zfp292, Slc25a10, Urod, Mcfd2, Paics, Fam168b, 2310057M21Rik, Fbf1, Naglu, Tbc1d5, Vps16, Laptm4b, Ythdf1,
Tmed2, Zfp113, Pyurf, Zfp566, Dip2b, Mrfap1, Bpnt1, Dnajb9, Mir484, Creb3, Derl2, Gpatch3, Echdc3, Ipo13, E130304I02Rik, Slfn8, Aup1, Chlsn, Atg14, Flt3, Abca1, N4bp2l1, Cenps, Npcd, Nop2,
1700029M20Rik, Gm12191, 9330020H09Rik, Zfp994, Dennd6a, Adck1, Isoc2a, Gm7008, Dnajb1, Eme2, Anapc11, Prpf3, Mcm8, Pkd1, Vwa5a, Ube4b, Dctn2, Bbln, Dnajc13, Cry1, Itprid2, Fuca2, Cisd3, Chic2, Cahm,
Elp1, Ranbp2, Rmi1, Lmf1, Lonp1, 4931406H21Rik, 1110019D14Rik, Nr6a1, Dnajc27, Lamtor4, Manf, Fdx2, Dbf4, Gm16853, Chpf2, Rarg, Ddt, 2700049A03Rik, Selplg, Rmc1, Slc38a9, Marchf8, Creld1, Gmppb, AI506816,
Zbtb18, Fbxo7, Antkmt, Exosc5, Pphln1, Max, Vps11, Zbtb40, Panx1, Golga2, Wsb1, Kif9, Cipc, Cfap97d2, Plekhh3, Dleu2, Ttk, B9d1, Rab24, Mybbp1a, Zfp277, Tapbp, Acy1, Sp3, Clcn6,
Zhx2, Tmem126b, Trpm7, Gm10052, Tceal9, Iftap, Tbc1d17, Tom1, Akr1b1, Calu, Zfp870, Ccne2, Snrnp35, Nthl1, Kctd11, Gm15408, Clec2i, Zfp747l1, Pecr, Snx2, Auh, Hcfc2, Mtmr12, Tmed10, Fubp3,
Prelid1, Gpr137c, Rpp38, Ap1g1, Fanca, Mospd2, Slc66a1, Gorasp1, Smc3, Camkmt, Csde1, Pkn1, 1110059E24Rik, Supt3, Nagk, Snora17, Cln5, Epg5, Anxa6, Ube2d-ps, Ctsb, Mpc1, Mccc2, Wbp2, Mir320,
Patl1, Ifi27, Pip4p1, Bcl2a1d, Magt1, Plekha4, Dnph1, Rab5b, Ppp1r21, Pcgf6, Lgals3bp, Sgsh, Gtf2a1, Prmt2ip, Nfx1, Rad50, Gm19710, Mir5100, Gpr34, Drg2, Mccc1, Slc51a, Lcmt1, Pmf1, Plbd2,
8430429K09Rik, Nptn, Trp53inp1, Fn3k, Platr14, 9430038I01Rik, Khk, Spred3, Ercc6, Tmem9, BC003965, Polr3d, Slc35b3, Mrrf, Spata45, C030037D09Rik, Dpp7, Mfap3l, Psme3, Nudt1, Fig4, Scai, BC051226, Nopchap1, Chek2,
Rpl12, Agtrap, Zbtb2, Ggnbp1, Snrpa, Sec61a2, BC026590, D030028A08Rik, Sirt1, 2810408M09RIK, Lrmda, Comtd1, Rpl31, Hnrnpm, Ctsa, Commd10, Abca8b, Ap5z1, Cep63, Txndc5, Wdr54, Cyp4f17, Pms2, Atp6v1h, Rrp7a,
Thrap3, 6430548M08Rik, Enox2, Phc3, Tnfrsf1b, Hagh, Thumpd2, Rev1, Tnip1, Atp6v1g1, Fmr1, H2bc21, Nxf1, Klf10, Tyms, Gm16576, Atp6v0b, Gba1, Snai1, Slc20a1, Fundc2, Pcdhgb8, Rcan3, Atosb, Gigyf2,
Vamp1, Slc26a11, Sumo3, Amdhd2, Txndc16, Birc6, U2surp, Trappc2l, Hspe1, Gcat, Exd1, D17H6S53E, Drc3, Phospho1, Ap3d1, Vgf, Tesk2, Gm15787, Osbpl2, Znrd2, Mthfd1, Myl12a, Psmd9, Glo1, 1700003E16Rik,
Atosa, Tmem256, B3gnt9, Tmem181a, Ikbkb, Atic, Cul5, Steep1, Usp4, Ppat, Tmem109, Maea, Cstf2t, Polr1g, Tnfaip8l1, Lipg, Stk4, Pyroxd1, Cxcl9, Atp6v1c1, Pnisr, Ctns, Hoxc10, Wdr82, Mzb1,
Ndufv3, Prdx6, BC029214, Map2k1, Cstb, Ndufaf2, Mirlet7i, Bcl7b, Wwp2, Dcun1d2, C030006K11Rik, Kdm6a, Phc2, Gpr55, Zmym6, Tmem127, Ubac1, Nln, Zfp758, Hmox1, Mrps30, Ppa1, A230020J21Rik, Colgalt1, Serac1,
Jpx, Foxred2, Rida, Stx8, Bcas3, Rbm19, 9030404E10Rik, Abcf1, E030011O05Rik, Metap1d, Spaca9, Arv1, Ralgapa2, Tmem144, Lratd2, Mga, Rmnd1, Cacul1, Rpl13a, Rbm15b, Nop16, Sars2, Zfp317, Cep41, Wars2,
D430020J02Rik, Smim14, Erap1, Pnpo, Rnf19b, Hsh2d, Bysl, Mif4gd, Asxl2, 3300005D01Rik, Emc8, Cuta, Hoxc4, Mlkl, Gabpb2, Qtrt1, Srsf2, Ttc21a, Pgpep1, Rab31, Rbm4b, Exoc1, Mlph, 9330133O14Rik, Taf7,
Ilk, Gpatch4, Topors, Usp2, Gimap7, Chmp2a, Pop7, Ehmt2, Acd, Arl5b, Hnrnph2, Art5, Mir3109, Cep57, Cnpy3, Xtbd1, Lancl2, Vps33a, Hook2, Rtf2, Dtnbp1, Ncbp2as2, Tlcd3a, Hs2st1, Cwc25,
Gdi2, Zmynd8, Slc35e3, Pank3, Mien1, Brd2, Dync1h1, Ubr2, Hyal2, Renbp, Galt, Depdc7, Lactb2, Slc35f6, Fblim1, Mitf, Tmem242, Trmt112, Npat, B930059L03Rik, Hspbap1, Fastkd3, Clk4, Bud13, Capn10,
Mrpl2, Trim14, Dhx29, Gm16677, Nrbf2, 3830408C21Rik, Scyl1, Lrch4, Prpf39, Washc4, Zfp655, Nagpa, Coq10b, Ccdc126, Zfp692, Armcx2, Ap1s2, Nup188, Pdxk, Tsen34, Hmg20a, Ints6, Mink1, Anapc7, Slc25a46,
Dph2, Ubp1, Xcr1, Qsox2, Tsr1, Fbxo25, Calr3, Prr5, Gem, Nup133, Arl15, Vma22, Pkmyt1, Mapk3, Sec62, Retsat, Sgo1, Naa38, Usp16, Pnpla7, Prrc2c, Imp4, Mdh1b, Zfp52, Irf9,
Ankrd55, Cnot1, Prxl2b, Tnrc6c, 1700018A04Rik, Pgm2, Trmt6, Arhgap1, Zrsr2, Gyg1, Hsd17b8, LOC547349, 1700064M15Rik, Pcx, Nup54, Ubfd1, Dpm2, Ensa, Rpf2, Nabp1, Txnl1, Rcan1, Parp6, Gpd1l, Tceal1,
Ccdc85b, Atp6v0c, Atp6v0a2, Cbr4, Arl8b, Sco2, Snord12, Tnfsf8, Zfp110, B3galt6, Eif5a, Mlx, Mrpl36, Nudcd3, Rfc1, 4933432I03Rik, Hyi, Shmt1, Map2k3os, Ankle1, Zfp946, Akap11, Supt4a, Rexo2, Nme2,
Ppp1r8, Nolc1, Atxn3, Nol6, Pitrm1, Acap3, Alg8, Trmt10a, Diablo, Cryl1, Btbd7, Psme3ip1, Rrp36, Mybl2, Snx32, Pola2, Tbc1d20, Clns1a, Uros, Slc37a3, Hsdl1, Ndel1, Vps18, Atpaf2, Lamp1,
Cdca2, Cmc1, Snord65, Niban1, Dnajb6, Dmac2, Swap70, Usf2, Scfd2, Nat10, Hnrnpdl, Slc25a42, Dido1, Tcerg1, Cry2, Rbm3os, Igf2r, Mrpl52, H1f1, Zfp169, Bmi1, Adprs, Ap2m1, Treml2, Kat14,
Map4k1, Cd22, Bach1, Rpl19, 1700113A16Rik, Ldha, 4932413F04Rik, Mrgpre, Tmem97, Gdpgp1, Pigr, Gm17801, Lrrc39, Tbk1, Bcor, Fahd1, Anln, Ldah, Chchd2l2, Rlim, Wdr43, Pik3c3, Letm2, Prkcsh, Mtmr6,
Rnft1, Zfp54, Tasl2, Cox6b1, Mettl1, Chaf1a, Chaf1b, Slc25a32, Coa3, Klhl6, Ppt1, Gns, Ncbp2, Dapk3, Usp3, Togaram1, Sfmbt1, Pepd, Mpv17l2, 5830454E08Rik, Actb, Scap, Eeig2, Rplp2, Pex2,
Pdcd2l, Phf20, Ercc6l, Lmln, Parp11, Nanp, C1qbp, Fancb, 3110045C21Rik, Zfp207, Exosc1, Timm9, Tars1, Eif2a, Sec24c, 4930467K11Rik, Cdc25a, Bst2, Btbd8, Nrros, A430005L14Rik, Lipe, Rras, Spdyaos, Ubn1,
Pfas, Bnip1, Eme1, Tlr9, Ccdc86, Snora65, Twnk, Ppp2r5c, Bax, Ppfibp2, Cops7a, Mapre1, Trim46, Atp6v0d1, Zfp947, Msto1, Mthfr, AW549877, Hexa, Catsperd, Galk1, Arhgap15, Rpl34-ps1, Entpd4, Stx11,
Mzt2, Ceacam1, 0610009L18Rik, Osbpl1a, Arhgap12, Ttc13, Gmfb, Hdlbp, Cnksr3, Nop56, Insig1, Tmem186, Nmnat3, Hif1a, Lrpprc, Aldh3a2, Sox8, Rbm26, Armcx6, Vars1, Khdrbs1, Phf20l1, Skap2, Pard6b, Ppp1r15a,
Gatb, Nt5c, Selenof, Snora61, Ralgds, Bloc1s3, Washc2, Dym, Srsf11, Tmem126a, 1110038B12Rik, 9130401M01Rik, 4930579G24Rik, Thoc1, Rnf181, Tmem14c, Lrrc40, Fbxo32, Adar, H3c3, Gtpbp2, Slc35a5, Slc25a4, 1110002L01Rik, Aff4,
Cercam, Ccnt1, Kctd5, Kifc1, Prdx4, Kbtbd7, Gm20605, Chmp3, Cep295, Gnasas1, Use1, Cenpu, 4930502E09Rik, Runx3, Stk17b, Eral1, Snapc5, Golgb1, Vapa, Socs2, Mms19, Tmc8, Sun2, Zfp677, Nbas,
Pi4ka, Pim2, Itpa, Pno1, Tmub1, Sfxn2, Ccdc22, Atp6ap2, 1700030K09Rik, 4930527F14Rik, Firre, Ciao1, Tgif1, Mrpl27, Polr1h, 9430083A17Rik, Coq7, Pitx3, Qki, Cdk7, Prkar2b, Cnot4, Dnaaf10, Nme6, Bccip,
Atf2, Ddx11, Pycr3, Rab17, Zc3h11a, Osbpl8, Armcx3, Pld3, Timm10, H4c3, Get4, Tor4a, Platr4, Fam174c, Tnf, Dhx40, Zpbp, Osgep, Pfdn1, Dcps, Ebi3, Nras, Atat1, Ifi30, Rpl34,
Chst14, Pttg1, Nol11, STRA13, Mcts2, Nhp2, Eif3d, Nme3, Ms4a1, Xpnpep3, Crtc2, Smcr8, Snora64, Tdg, Tssc4, Mt1, Hspd1, Afg2a, Pop1, Dtymk, Mcm7, Anapc5, Coxfa4l3, Fbxl3, Pccb,
Ilf3, Mrpl4, Abcb6, Psmb1, Hexd, Cdc5l, Creb1, Fen1, Serf2, Prrg4, Mrps12, Afap1, Bcl6, Tfam, Mgat5, Mrpl45, Dnaaf19, AI846148, Herpud2, Gga2, Slc39a14, Slc30a5, Lrrc58, Wdsub1, Rsl24d1,
Sesn1, Wdr19, Dnaaf1, Ap1ar, Sub1, Gpalpp1, Zfp943, Cln3, 4833420G17Rik, Spns1, Ube2t, Timm8a1, Foxm1, Zbtb8os, Arpc5, Apold1, Lss, Tsr2, Mtss2, Rplp1, Wipf2, Dguok, Vars2, Lrrc8a, Wdr17,
Fam89b, Dtx3, Zc3h3, Abhd16a, Tasp1, Zcrb1, Usp36, Slc16a1, Lhfpl7, Trmt1, Fbxl2, Stmn1, Gnpda1, Irak3, Sbno1, Uty, Snx18, Pclaf, Commd9, Ttc12, Sdf4, Uap1l1, Mir1893, Zfp944, Numbl,
Lamtor1, Mcrip1, Bhlhe40, Glrx5, Dctn4, Cgn, Sdr39u1, Ptges2, Vps26a, Bcl2l11, Serp1, Lmtk2, Swi5, Pex1, Clk2, Ppp1r11, Selenow, Ctnna3, Mir1932, Wee1, Ass1, Fam91a1, Apex1, Crls1, Polr2j,
Tra2a, Zfp623, Ercc8, Or9s15, Gm6644, Mpzl1, Gm16894, Eif3f, Senp8, Slc26a2, 4930522H14Rik, Canx, Irf1, Slc5a6, Scand1, Neu1, Gla, Med28, Swsap1, Uvssa, Nfkbia, Rnasek, Ccr5, Dnpep, Eef2k,
Slc61a1, Gm11110, Ipo7, Fam50a, Pdcd6ip, Wwp1, Shld2, Uqcc5, Irak2, Dnajb14, 4930474N09Rik, Txlng, Micu1, Plin2, Ankrd39, Rsad1, Hmgb2, Orai3, Mrpl43, Snora44, Gm19466, Gcsh, 4930549G23Rik, Jak3, Shpk,
Spryd4, Utp18, Abhd14a, Ogdhl, Ppcs, Aatf, Lztfl1, AI597468, Tdg-ps2, Mfhas1, Sh3gl1, Ulk3, Hps3, Kif20b, Atf1, Prdx1, Pkn2, Snapc4, Pard6a, Sp2, Dgat1, Lcorl, Snx11, Pbk, Depdc1a,
Rnaseh2b, Stard7, Rpph1, Serhl, St13, Cyba, Lnpk, Aspscr1, Psma4, Rpl23a, Hmgn2, Ocel1, Adap1, Chst12, Dtd1, Glmp, Polr2g, Oser1, Cyb561d2, Zfp830, Lemd2, Dcaf7, Cdk4, Prelid2, Hsd17b7,
Bcl7c, Rab5a, Serinc1, Map2k3, Fam193a, Ppp4r1l-ps, Shfl, Nrdc, Nsmce2, Gm3230, Lin52, Nol8, Tmem115, Ten1, BC048403, Scamp3, Cdip1, Coprs, Hnrnpa1, Gid4, Zfp729a, Rcbtb1, Atf7, Kctd7, Ifi35,
Ppp1r3b, Actr6, Cep192, Dnm1, Timm44, Cfdp1, Sin3b, Msh2, 4930556M19Rik, Rragb, Rnf11, Pusl1, Dsn1, Dnase2a, Ufsp1, Ddx55, Slc46a1, Ggct, Tsc2, Nle1, Phf13, Utp23, Narf, Btla, C130036L24Rik,
Cd180, Npepps, Sae1, Batf, Tex10, Pdcl, Ybx2, Ferry3, Gm15545, Hnrnpk, Cerox1, Kat5, Stambpl1, Mrps9, Psmb10, Riok2, 1700105P06Rik, Uqcrq, Slc75a1, Rad9a, Siah2, Utp20, Pbld2, Srp68, Shc4,
Tzmp1, Slc38a7, Ccdc167, Zc3h13, Ctss, Smim30, 6230400D17Rik, Nceh1, Prorsd1, Slc36a1, Med8, Akap8, Snrnp25, Ercc1, Parp2, Aars1, Eml4, Nup155, Tango2, 2310010J17Rik, Akr7a5, Gtf2f1, Adissp, Zfp318, Tmem258,
Capn7, Sgpp1, Clcn4, Mapre2, Fsaf1, Mpv17, Mboat7, Rab10os, Sumo2, Dnajc8, Taco1, Chp1, Ndc80, Rnf113a2, Gm2093, Sephs2, Srfbp1, Clpp, Stxbp2, Uqcc6, Cep162, Ubxn1, Ubxn4, Coro7, Ddx39b,
Mex3d, Anapc13, Snord35a, Snhg10, Irgm1, Hdgf, Cirsr, Rbbp4, Mfsd2a, Cul2, Taf6l, Pierce1, Lats2, Dnai2, Cib1, Egr2, Sgtb, Ipp, Fbxo9, Polr3b, Synrg, Slf2, Stard13, Enoph1, Gpatch11,
Smarcd2, Bnip3l, Armcx4, Rasal3, Pign, 1700084E18Rik, Zbtb25, Chpt1, Sec23ip, Dynlt5, Xylb, Nr2c2ap, Scaper, Cth, Stx4a, Polr3c, Ptgs2, AA465934, Slc38a1, Pgrmc2, Fam98c, Gm5643, Ube2i, Ints10, Mapda,
Gpaa1, Gm2762, Rpusd4, Adam10, Slc39a8, Ppcdc, Cdk5rap3, Fam171b, Snx8, Washc1, 2310022A10Rik, Rgcc, Eci1, Tob2, Snord100, Akt1s1, Ccdc61, Ddit3, Wdfy4, Mfsd1, Pigg, Commd4, Nufip1, Rpl37, Tle6,
Eaf2, Kidins220, Pdcd2, Bloc1s6, Mllt1, Ccng2, Atm, Prxl2c, Otud1, Nnt, Mlxip, Cfap299, Cox5a, Slc19a3, Coa7, Zdhhc1, St6galnac3, Gabarap, Tom1l2, Srsf3, Tbl3, Hoxa1, Gtf2h5, Slc33a1, Crb1,
Polr3a, Hmgcl, Lamtor5, Sash3, Abhd6, Ltap1, Prcp, Pes1, Eif4g1, Pias4, Kbtbd8, Chchd1, Bptf, Diaph1, Mcm2, Abhd11, Cdhr5, Trp53, Hacd3, Rnu12, Aldh2, Esr2, Hdac5, Ndufaf6, Hnrnpd,
Ino80c, Surf2, B230119M05Rik, Tomm6os, Nipal1, Alg1, Prepl, Ralbp1, Tnfaip3, St3gal5, Zfp408, Tef, Hsp90aa1, Mknk1, Vps41, Hcfc1r1, Slc25a33, Lrrc8d, Mrps5, Smndc1, Cacnb1, Mettl27, Parp1, Coq8b, Zfp59,
Mir1894, Tyw1, Arhgap45, Ccdc9, B230217O12Rik, Rasal1, Slc68a1, Tmc6, Gapdh, Cbarp, Gpsm2, Cdk20, Vegfa, Wdr5, Commd8, 2810408I11Rik, Tmem86a, Stat3, Pcnt, Ammecr1l, Klhl18, Gps2, Eef2, Psenen, Slc25a40,
Top1, Smc5, Hacl2, Wbscr25, Pus1, Gata3un, Polr2h, Krtcap2, Zfp68, Zfp512, Thoc6, Mapk14, Mafb, Ncapg2, Zdhhc16, Stat2, Uqcc2, Cilk1, Mrm1, Tceal8, Zxdc, Slc25a14, Cd9, Calhm2, Ctsd,
Wdr35, Prnp, Rab11fip1, Zbtb5, Pprc1, 9230116N13Rik, Mtrex, Erlin1, Klf6, Mterf3, Mc1r, Zfp933, Mbd2, Btc, Sgta, Tmem11, Septin3, Rtbdn, Nudt16l2, Eno2, Chm, Tmem140, Zmynd12, Lap3, Zfp459,
Flna, Acaa2, Hoxc6, Tcn2, Fhl4, Dis3l2, Trmo, Spart, Plcg2, Akip1, B3galt4, BC029722, Tsen54, Otud3, Nfkbib, Ddx5, Tbc1d24, Tmem218, Btf3l4, Lonrf1, Vps35, Rpl23, Rnh1, U2af1l4, Fastkd2,
Tmppe, Leng1, Vegfb, Txn2, Pak1ip1, Trappc10, Atp6v1e1, Ip6k3, Rnf146, Gm10390, Snn, Sik3, Zfp871, Gaa, Rpl30, Acat1, Clcc1, Arl2, Sidt2, Endov, Rrp9, Mir707, Ptdss1, Dcaf13, Txndc9,
Adam3, Cebpzos, A930016O22Rik, Sc5d, Scarb2, Rara, Helq, Snord22, Gm1647, Ywhab, Desi2, Crebrf, Snora26, Slc25a36, Spcs2, Ybx1, Nfkbil1, Tcea2, Jtb, Snrpb, Zbp1, Ppp2cb, Dazap2, Myd88, Gm5113,
Brf2, Itgb2, Slc31a2, Cnbd2, Ostm1, Idua, Ints6l, Lancl1, Rpusd2, Avl9, Zfp82, Avpi1, Slc17a9, Ccar1, Zfp414, Mapkapk3, Naa40, Sumf1, Tada1, Rab22a, E2f1, Nrm, Sohlh1, Copz1, Ubap2l,
Cdk11b, Hmgn3, Impdh2, Mrpl1, Dnajc16, Vcam1, Utp14b, Selenok, Glb1, Gsto1, Klf11, Zfp563, Odad3, Arhgap25, Bckdha, Msi2, Ppp3r1, Slc35h1, Ddx50, Pycr2, Mbd1, Pcm1, Abhd10, Ttc3, Gnb2, Cmip,
Siglech, Spag7, Dcph1, Ptgs2os, Atp6v0c-ps2, Lmbrd1, Thap6, Serpinb2, Ctsh, G6pc3, Csnk1g2, Htatsf1, Pla2g12a, Gipc1, Lmnb1, Poglut1, Smdt1, Ccdc91, Mrps18a, Pbxip1, Vps26c, Particl, Fbxo10, Kat7, Cct6b,
Zfp472, Poc1a, Exosc2, Pmm2, Rspry1, Ahr, Snord45b, Ccdc43, Atp6v1a, Hsd17b12, Tbccd1, Mbd5, Smad7, Trmt61a, Mtx3, Glyr1, Adsl, Snw1, Blnk, Fahd2a, Mxd4, Thada, Atg10, Zfp938, Fads1,
Elf3, Crtc3, Dera, Zbtb24, Tug1, Scaf1, Ppp2r5d, Sdad1, Mul1, Snord47, Slc9b2, Pex10, Lmna, Lrwd1, Ddx3x, Rangrf, Armc9, Card14, Dhx35, Arl3, Ralb, Pip4k2c, A130010J15Rik, Ttll11, Natd1,
Cd2, Gpx1, Cdan1, Angptl4, Sypl2, Map3k9, Snord34, Tppp, Nsun6, Eftud2, AF357399, Mettl26, Snap29, Hcls1, Suz12, Mto1, H4c9, Zswim4, Ier5, Arhgap26, Ly96, Mlh3, Atp6v0e, Ubc, Rcn2,
Cc2d1b, Zfp942, Dvl2, Sord, Mrps18c, H2bc18, Bola1, Rab20, Rpl37a, Psmg4, Bbs7, Gucy2g, Noxa1, Foxp4, Rbm48, Arap1, Irak1bp1, Aplp2, Napa, Gdpd1, Clmb, H2-DMa, Prxl2a, Ipo4, Spidr,
Morc2a, AV051173, Dusp2, Lin54, Il15, 1810014B01Rik, Mafg, Zfp280d, Top1mt, Galns, Prelid3a, Clta, Gtf3c5, Cntd1, Polr3h, Grhpr, Ubxn6, 2310034G01Rik, Bsg, R3hcc1l, Abhd14b, Gm16023, Rab3gap2, Tbc1d13, Elk1,
Ears2, Arfgef2, Cep164, Lst1, Lrrc61, Atraid, Grn, Alyref, Zfp1, Atp6v1d, Specc1l, Rpa1, Rabl6, Dok3, AI413582, Telo2, Rab3il1, Laptm4a, Mrm2, Tm9sf4, Igtp, Elovl5, Mtch1, Psap, Hes6, Hmbs,
Get3, Pigq, Etfdh, Slc17a2, Gnptg, Nr3c2, Mief2, Taf8, 3110009E18Rik, Mob1b, Rubcn, Mydgf, Bcas2, Rad23a, Ampd2, Acox1, Cnpy2, Slc9d1, Alkbh7, Ift88, Tsr3

Gene list: USF2 CH12.LX mm9
